Organism: Saccharomyces cerevisiae S288C
Source: Saccharomyces Genome Database phenotype annotations

Genes whose perturbation gives this phenotype (6):
- RAD1 (ssDNA endodeoxyribonuclease RAD1): reduction of function, classical genetics PMID:17248715
- RAD10 (DNA repair protein RAD10): reduction of function, classical genetics PMID:17248715
- RAD16 (DNA repair protein RAD16): reduction of function, classical genetics PMID:17248715
- RAD2 (ssDNA endodeoxyribonuclease RAD2): reduction of function, classical genetics PMID:17248715
- RAD3 (TFIIH/NER complex ATP-dependent 5'-3' DNA helicase subunit RAD3): reduction of function, classical genetics PMID:17248715
- RAD4 (Rad4p): reduction of function, classical genetics PMID:17248715

Phenotype: mutation frequency: increased (4-nitroquinoline N-oxide)
Parent terms: is a mutation frequency: increased
